Organism: Homo sapiens
Source: Harmonizome dataset PFOCR Pathway Figure Associations 2024
Set type: pathway
Association: protein-pathway associations extracted from figures in published literature
Measurement: association by literature curation

Genes (24):
- MIF (macrophage migration inhibitory factor)
- TNF (tumor necrosis factor)
- ABCG2 (ATP binding cassette subfamily G member 2 (JR blood group))
- PARP1 (poly(ADP-ribose) polymerase 1)
- PLAU (plasminogen activator, urokinase)
- PIK3CG (phosphatidylinositol-4,5-bisphosphate 3-kinase catalytic subunit gamma)
- RELA (RELA proto-oncogene, NF-kB subunit)
- MMP9 (matrix metallopeptidase 9)
- STAT1 (signal transducer and activator of transcription 1)
- HMOX1 (heme oxygenase 1)
- IGF2 (insulin like growth factor 2)
- CAV1 (caveolin 1)
- HCK (HCK proto-oncogene, Src family tyrosine kinase)
- CASP3 (caspase 3)
- CEBPB (CCAAT enhancer binding protein beta)
- BCL2 (BCL2 apoptosis regulator)
- DNMT1 (DNA methyltransferase 1)
- CBR1 (carbonyl reductase 1)
- GSTP1 (glutathione S-transferase pi 1)
- CXCL10 (C-X-C motif chemokine ligand 10)
- SOD1 (superoxide dismutase 1)
- ICAM1 (intercellular adhesion molecule 1)
- MAPK10 (mitogen-activated protein kinase 10)
- ANXA1 (annexin A1)

Gene set: PMC10559929__F5
Explain the correlation among the chemical components, candidate targets, involved pathways and corresponding pharmacological effects of AGNHW (Pathway Figure Optical Character Recognition, )
Study: PMC10559929
Link: https://pfocr.wikipathways.org/figures/PMC10559929__F5.html
